# chromosome morphology variant WBPhenotype:0001348

Organism: Caenorhabditis elegans
Source: WormEnrichr library RNAi Phenotypes WormBase 2018
Set type: genes associated with a phenotype

Genes (21):
air-1 arl-5 brc-1 brd-1 coh-3 csr-1 drh-3 ego-1 ekl-1 him-1 ima-2 imb-1 knl-1 npp-9 rad-51 ran-1 ran-2 ran-3 rec-8 syp-3 top-3A
